GABA receptor complex
Sus scrofa, Gene Ontology annotations

A protein complex which is capable of GABA receptor activity. Upon binding of gamma-aminobutyric acid (GABA) it transmits the signal from one side of the membrane to the other to initiate a change in cell activity. Major inhibitory receptor in vertebrate brain. Also found in other vertebrate tissues, invertebrates and possibly in plants. Effective benzodiazepine receptor.

Identifier: GO:1902710
Synonyms: gamma-aminobutyric acid receptor complex
Parent terms: is a signaling receptor complex
Child terms with annotated genes: GABA-A receptor complex (16); G protein-coupled GABA receptor complex (2)
Aspect: cellular component
Evidence codes: IEA electronic annotation

Genes annotated directly (1):
- GABBR2 (gamma-aminobutyric acid type B receptor subunit 2): part of, IEA

Further genes annotated to more specific terms (17):
GABRE, GABRA6, GABRQ, GABRA1, GABRR1, GABRA4, GABRB3, GABRP, GABRG3, GABRA3, GABRG1, GABRG2, GABBR1, GABRR3, GABRR2, GABRB1, GABRA5
